Organism: Homo sapiens
Source: Probes & Drugs

Targets (7):
- PDE4D (phosphodiesterase 4D): biochemical pActivity 4.6
- ADORA2A (adenosine A2a receptor): biochemical pActivity 4.82
- ADORA2B (adenosine A2b receptor): biochemical pActivity 4.64
- ADORA1 (adenosine A1 receptor): biochemical pActivity 4.82; cellular pActivity 4.61
- PDE4A (phosphodiesterase 4A): biochemical pActivity 4.6
- PDE4B (phosphodiesterase 4B): biochemical pActivity 4.6
- PDE4C (phosphodiesterase 4C): biochemical pActivity 4.6

Compound: PD179566
